# negative regulation of transmembrane transport

Organism: Rattus norvegicus
Source: Gene Ontology annotations
Aspect: biological process
Evidence codes: IEA electronic annotation; ISO sequence orthology

Any process that stops, prevents, or reduces the frequency, rate or extent of the directed movement of a solute from one side of a membrane to the other.

Genes annotated directly (5):
- Cttnbp2nl (CTTNBP2 N-terminal like): acts upstream of or within, ISO
- Mir185 (microRNA 185): involved in, ISO
- Mir34a (microRNA 34a): acts upstream of, ISO
- Osr1 (odd-skipped related transcription factor 1): involved in, ISO
- Stk39 (serine threonine kinase 39): involved in, IEA; ISO

Further genes annotated to more specific terms (135):
Appl2, Mir26a1, Esr1, Fbxo11, Prkcb, Trdn, Kcne2, Mir133a1, Mir129-1, Zfas1, Mtor, Ywhae, Bcl2, Mir24-2, Slc26a5, Cartpt, Oaz2, Fkbp1b, Drd3, Rgs4, Cav1, Ahi1, Mir208a, Mir103a2, Mir499a,
Inpp5k, Calm2, Trpv1, Gdf1, Fgf12, Rem1, Mir1a-1, Agrn, Oaz3, Slc43a1, Fmr1, Ptger3, Mir200c, Hamp, Nedd4l, Mir34b, Mir186, Pln, Tgfb1, Irs2, Mir9-3, Mir212, Atp7a, Fcrl5, Pcsk9,
Commd1, Sln, Mir30d, Cldn3, Akt2, Crbn, Ace, Mir873, Akt1, Grb10, Ubqln1, Bin1, Mir448, Grk2, Wwp2, Cbarp, Slc30a1, Nos1, Stxbp3, Prkca, Calm3, Mir103a1, Gsto1, Mir29b-3, Kel,
Vdac1, Mir29b2, Prkce, Mir9-1, Mir208b, Iscu, Atp1a2, Mir192, Tgfb2, Enpp1, Cav3, Mir133b, Cers1, Calca, Ahr, Mir29b1, Hk1, Ucp2, Mir451a, Mir9-2, Ank3, Gsk3a, Nedd4, Kcne5, Pid1,
Myc, Tnf, Mmp9, Arl6ip5, Il1b, Lep, Rgs2, Sirt6, Ntsr1, Kcnh2, Pik3c2a, Ubr3, Oaz1, Thbs1, Mir129-2, Mir24-1, Pea15, Sestd1, Ctnnd1, Epo, Ywhaq, Kcne3, Mir3582, Lmbrd1, Camk2d,
Fabp5, Calm1, Tmbim6, Upk3b, Kcne1, Mcub, Mir326, Ostn, Mir1, Slc43a2

Identifier: GO:0034763
Synonyms: down regulation of transmembrane transport; down-regulation of transmembrane transport; downregulation of transmembrane transport; negative regulation of membrane transport
Parent terms: is a regulation of transmembrane transport; is a negative regulation of cellular process; is a negative regulation of transport
Regulates: negatively regulates transmembrane transport
Child terms with annotated genes: negative regulation of L-glutamate import across plasma membrane (2); negative regulation of long-chain fatty acid import across plasma membrane (4); negative regulation of D-glucose transmembrane transport (27); negative regulation of monoatomic ion transmembrane transport (85); negative regulation of glycine import across plasma membrane (2); negative regulation of polyamine transmembrane transport (3); negative regulation of L-leucine import across plasma membrane (2); negative regulation of xenobiotic detoxification by transmembrane export across the plasma membrane (16); negative regulation of phosphate transmembrane transport (1)
